Organism: Mus musculus (genes given as human orthologs)
Source: Harmonizome dataset Allen Brain Atlas Adult Mouse Brain Tissue Gene Expression Profiles
Set type: tissue
Association: gene-tissue associations by differential expression of gene across tissues
Measurement: gene expression by in situ hybridization

High expression (701):
ARB2A BCL6 HTRA1 PTCD2 MUC5B OR4C45 LGALS8 POPDC3 MIEN1 CEP290 PFDN1 ORC5 NUP54 SPR NAA10 CHAT GPC2 SPINK5 LIFR DMAP1 MPND LSM4 MMP9 SLC9A7 PDGFD
PUS7L KIF5B HSPB2 ARHGEF18 BFAR MPPE1 TMEM86B CRYGB COMMD9 SI LGALS1 BCKDK FGR EIF6 SARM1 CASP14 DIS3 PELI3 PPP2R2B NECTIN4 STAT3 MRPL20 NDUFB4 FSTL1 SPDYA
RFK RUFY1 POC5 HSPB8 KRT13 SDF2 CDKN2D SIGMAR1 ACTR1A SYT3 POMT1 REEP4 PACRG CALCB PPM1A UBR1 FLNC BCL2L13 PPL TLX1 ACSL6 ESYT1 CCDC198 EPRS1 SMG9
CAPN2 SEC14L4 SENP5 ZC3HC1 CSNK2B PROSER1 TMEM14C ACTC1 SPSB2 MTA3 PFKFB2 PLAU EEFSEC MRPL16 MTAP CISD2 PLD2 SKP1 MRPL12 NGDN N4BP2 SLC18A3 KRT25 COQ7 BCL2
CD55 SYNC LRP12 MSANTD1 OLFML2B SMIM8 RPS6KB1 VTA1 TTI2 TMEM216 OSBPL6 ADIPOR1 VDAC3 GPHN TMEM102 AOC2 RRP36 VPS53 MRPL39 SVIP CIMAP1A SMS RARS1 C3orf62 DCAF10
TMEM143 RCSD1 PFN3 DPAGT1 ATP6V1B1 ZNF605 EML4 GZMH BCAT1 NCK1 KCNQ4 EPC2 PRDX1 PAPPA TLR7 LAP3 GJB5 MTRES1 CACYBP SAP30L C1orf35 IHH TREX2 COPS3 PGLYRP2
ZNF764 GPAA1 E2F6 PFN2 INTS1 BEST2 MAK16 XK EIF2B4 IL6ST ZMYM1 CDK2AP1 ALKBH4 SLC5A7 PCBP3 NPAS3 CLPB SLA2 GLRX BLMH SURF2 SAXO6 MOGS YWHAQ DTNB
AP3S1 GARIN2 CD300C SLC10A4 FBXO2 QDPR HOXD9 FGF1 SLBP MRGPRX1 SACK1E HSCB ANKRD49 DCDC2 TRIP4 P2RY2 GPT BTBD2 STYXL1 TMEM50B GET3 ARL16 WDR5B DNAJC15 TUBB4A
UBE2F DMRT3 TPD52L3 BRI3 EXOSC3 FGF18 CSRNP1 AKTIP BSCL2 RUBCN CAPZB TSKS CST9L ANO10 P2RX6 PPP2R2A LRRC49 CEACAM1 BCL7B TSC22D2 MRPS10 ITPR3 FCHSD2 PTGES3 CDC34
ACTA1 DRC3 TMEM207 TRIM42 TMEM147 DEPP1 LMNTD2 APOA4 ZFAND5 M6PR HSPB6 VWA5A EDF1 TMIGD1 GLO1 AAMDC UPK3BL1 TYW1 TAF6L METRNL BRICD5 CAPN1 GSC RGS19 LHX4
SENP8 BNIP3 NUAK1 EIF1AD PFDN4 PWWP3B EIF3B HDX GRIN3B MRPS22 SELENOT AP4E1 WDR41 MFSD8 TPP2 KHK P2RX5 TM2D1 NEFL ANAPC13 LRRC14 ACTB MECOM SLC7A2 TATDN1
ACADS RET GPX4 RNF181 COPA PIGO UFD1 JAK2 PIGH PGLS CHGA C1QL4 MUC6 FKBP11 POLR2B CARD19 KCTD15 BCO1 SLC27A4 TASP1 SCAMP1 APOBR MRGPRF NOP9 ENTPD3
IARS2 WDR59 CDX4 SRP54 TIMM50 CYCS BACE1 SLC45A3 REX1BD LYSMD1 LMOD2 BCKDHB PLCE1 ISG20 HOXC11 NOL12 NUTF2 URB1 NAP1L4 GSTZ1 SLC35H1 METTL14 MVK TNK1 UBE2V1
WDR7 SLC26A6 SLC19A2 SAMD3 ZGRF1 PMP22 PAFAH1B1 PSTPIP1 FBXL4 ATOX1 PHLDA2 MUCL3 CD151 PSMD10 PICALM SYNCRIP MED28 CYB5R1 MPLKIP INTS2 KCNJ14 RND3 USP33 AASDHPPT TGM1
RAB2B MS4A6A CAMK2G TOMM34 SGPP1 ADRA2B ITGA3 TRAF1 HERC2 AGFG2 RFC1 SCAND1 NHERF2 PARVA RWDD1 SLC19A1 PRCP MAGEA11 FBLN7 ZNF410 PAIP2B CAPZA1 POLRMT PIGZ ARMH3
HARS1 RBM17 HSPB1 ENDOD1 GSTM4 LAMTOR4 SLC4A2 ABHD16A ADRA1A GLIS2 NSUN2 ATP1B3 SKA2 DUS1L DNAJC21 DFFA BBLN NMB ACAD11 VIPR2 PRUNE2 GALK2 KATNIP HDDC2 TRIM68
RAB13 STMN3 FAM120B ZZEF1 NT5DC2 RAB7B IGF2BP3 NFKBIB HSD17B13 SCYL1 GLUL AKAP10 H1-3 SRP19 MYDGF ERBB3 C1orf216 TMEM184B GMFB ASIC5 MNS1 KLC2 WDTC1 FGL2 CACNG2
SUPT4H1 EID3 SCN9A CYP2U1 SCRN2 CLMB LCP1 LZTS2 BORA SSBP2 ASB13 ALOX5AP ING3 FRAT2 RTN4 SNIP1 UGP2 SLC9A8 BUD23 MRPS12 SIAE SUGT1 SFTPC MYH4 ZMAT5
TNNI1 ABCA6 SOWAHD NUP42 ITFG1 SAR1B ESPL1 CORO1C SLC37A4 OR8D4 PARP3 PHOX2B GTF2F2 FTSJ1 ADAM19 CHCT1 IZUMO1 DNAAF11 ITGB7 KCTD10 TRIM16 ARL14EPL LRRC61 ST3GAL3 TMEM140
METAP1 HR ENTPD2 AMDHD2 RNASEH2A ABCC10 NFKBIZ LSM3 NAB2 PRSS37 C5orf47 TGFBRAP1 TMEM14A RASGRP4 CLEC4F C9orf72 ACLY ATP6V1G1 MAP7 TGFB1I1 AGPS ITPR2 SIAH3 DIAPH3 PEX14
NSMAF RASSF9 LMTK1 GSR OAZ2 MAIP1 RPL35A TMEM106C RDH14 GNE DOK4 LRIG2 TEX261 RNF216 CCDC68 WDR1 CFL2 NOP10 MCRS1 KARS1 ERBB2 PTRH2 ZC2HC1A ECSCR TTC33
USP48 SEC24C MEI1 MAPRE1 S100B AXIN1 LACTB TMEM71 MRPS21 GMPR PGS1 ECI2 GLB1L DQX1 MFSD6 GNAT1 CDC25C CBX3 CCT8L2 TASL KTI12 ADAM23 DOK3 HNRNPH2 RHOV
MAP3K11 NAPRT TBC1D10B G6PC2 STRIP1 IFNGR2 GPSM1 ENKD1 PHYHIPL FLT3 TXNDC8 SYT15 PEX5L NR1I3 PPIG COQ6 ANGEL1 PHOSPHO1 PLAAT3 APOBEC2 EIF2S3 FERMT3 NCAPD2 MRPL58 OMA1
TOPBP1 MS4A5 TRMT5 GNG3 MAPK6 TBC1D2 SPICE1 LOC390937 ALDH9A1 ABCB9 CSRP2 GRK4 SEM1 A4GALT HAPSTR1 UFC1 MIA2 PAQR7 ITGB1BP2 DNAJA1 KRT26 C19orf53 TCIM TNFSF14 EIF2A
GOLIM4 FITM2 PEX16 HFE TMEM213 KIF12 CLEC4A SLC6A4 GLYAT ASCL2 MARCHF2 EHD1 PLEKHA1 CA1 NDOR1 LIAS TRADD CACNG5 ACE2 PCBD1 HYCC1 UFSP1 HEXIM2 SPTLC1 PI4K2A
PRXL2B WDR18 CAPRIN1 TBC1D23 SLC25A30 ECSIT EXO5 CD302 GOLT1A THEM6 RARRES1 DDA1 LAYN BLVRA CCDC102A ZZZ3 RFTN2 DNAAF5 TIMM10 SLC9D1 CDCA7 ZCWPW2 SIMC1 RTP1 RABGEF1
THNSL1 WFS1 CIAPIN1 USP25 PRMT9 IL7 PEPD ENTPD7 HOXC10 FBN2 TSPO WNT8B ADAM9 TMTC1 BTF3L4 WWP1 C2CD2 ANKRD35 NHP2 ABCA2 SLC7A14 PYCR3 PAM16 TTK ARMC6
CIAO1 CCL19 FBXO3 ANKRD29 TAS2R60 ATP5PF MYOF CCDC77 SF3B4 APLP1 LRP3 FEZ1 MOB1B TM4SF4 STX18 OOEP COX10 EIF3A TMPRSS5 CRYGN UBL5 IFNGR1 PLP1 RBAK FGFR1
KDM3B

Low expression (626):
TMEM52, MC3R, CCDC134, IL17RA, CIMIP6, IL20RA, OSGEP, LURAP1, C16orf96, PKP4, PROX1, KPRP, MPZL3, USF3, RGL3, ALPK3, SLC25A38, TCFL5, ZNF14, C11orf91, BTNL2, ZNF865, NR2C2, TPM3, FCGR2B,
CASP2, SUCLG2, IYD, LRIT1, SAP30BP, THEMIS, CDON, CNTNAP3, MPPED2, ACKR2, DAPP1, PPIE, MYOD1, HOXB1, OPN3, SERPINA7, MYO5C, AGMO, TNFAIP2, RGS8, PPRC1, TMEM253, MTBP, TSSC4, LCN10,
NEURL2, DRD1, PRF1, PCDHGA7, MOCOS, TRIML1, TRPC7, SLCO2A1, CLPX, SPINT1, NDST1, OTOA, C2orf81, NT5C2, SNX4, PNLIPRP2, CIMIP4, SERPINB7, CFAP44, SERGEF, MAGEB18, IL5, NOS3, GLCE, TCEANC,
SLC25A44, KHSRP, STUM, C12orf57, C7, RAI14, NEMP2, NEURL4, MDM4, CPNE5, RBBP4, SRSF9, DSTN, GRB7, TREM1, CHP2, GIPR, HOXA7, KLRB1, ADARB2, SRSF2, RBM15, CD36, DLG3, NMU,
GPR142, WFDC1, ARHGAP32, NFKBIL1, SLC6A19, MRPL11, SLC2A13, PHF3, MZT1, CCR6, SOX4, BEX4, FOS, KLF6, TET2, LINGO2, TBPL2, CTSG, CCND1, CHML, PEX2, NSL1, ZFP28, LAMP3, BTG1,
PPIC, TMEM209, ATF5, TMEM107, TRPC3, RGMA, LYG2, SH2D4B, OR10A2, ADAMTSL1, SEMA3G, RBFOX2, WIZ, UBE2Z, RGS12, CBX7, FBXL16, LAMB1, RCVRN, FCER1G, DXO, DNAH12, FOXF2, DPY19L3, BCL9,
PNISR, DDX31, ACTRT3, COL8A2, RREB1, GCM2, TAF2, PARD6B, FAM124A, GALNT16, DAO, GSX1, PTK2B, DCDC1, SAXO1, RNF215, SPNS3, H2BW2, HIPK2, UBA2, ZC3H6, TAF6, PPP1R16A, FXYD5, FKRP,
GARIN1B, GPRC6A, BBX, FPR2, CLP1, SAFB, MAVS, B3GALT2, CWC22, KIF4A, DNAI3, PRG2, CCER1, ACVR2A, MIDN, RPP25L, NCOA3, IL17F, NRARP, SNX33, VHL, PLK2, ID2, COL9A2, CBY1,
OSBPL11, FAM91A1, ARL6IP5, HPDL, C1QTNF4, AQR, RMDN1, CXCL6, SNAI1, VIT, CAMK2A, TULP3, NUP153, ZNF658, PGGT1B, TMEM236, OR4N5, LOC100129924, ITCH, VAX1, C1QB, CCBE1, XRN2, TMEM179B, FGF4,
CASP7, MIXL1, PDZD11, C8orf76, CYYR1, EDN1, CRMP1, RFLNB, KCTD12, ZFP36L1, FCGBP, CDC16, STARD7, VPS13B, TMEM237, CCNY, PTPN4, YEATS4, RAB12, ADAMTS8, GPR20, FAM167A, PCDHGA10, ZNF565, CHERP,
ZMYM3, SLC35D4, PLPP2, SESTD1, CEBPD, PRSS57, TFAP2D, CCDC138, RPP25, TOE1, CYS1, IBA57, PLCG1, PRRC1, MMRN1, RB1, TCN2, OSR2, AGR3, LUC7L2, PSME3IP1, AUTS2, SSR4, CDK5RAP3, GTF3A,
ALDH1A1, PPP1R10, PRSS45P, ALOX12, NLRC4, RAB21, VRK1, SLC66A2, TIAM2, ZKSCAN5, TOM1L1, EFCC1, GTF3C4, VSTM4, PPP1R11, PPP1R15B, PIM1, LCP2, PRDM10, LRRC15, UNK, KLHL41, TRIOBP, ZFYVE21, MYO1B,
CNOT3, TMTC2, ZIC5, ZSCAN5B, ZER1, SNAI2, RASAL3, SLC1A3, SLC5A12, CXCL14, TNFRSF18, ZNF428, BPIFB2, CPSF7, STK38, AMIGO2, RDH10, BHLHE23, NUDT16L1, TOB1, SHMT2, ARFGAP2, FABP4, C3AR1, NPAS2,
INS, DENND1A, LY6G6C, SLC16A2, SPINK8, ETV5, KCTD14, CSRNP3, GDF1, CLTRN, CAMKK2, EEPD1, CES4A, QSOX2, PLA2G3, TRMT1, GDA, SNAP29, GMNC, KIT, ATXN7L1, OCLN, ALDH6A1, RTCB, PPP1R1A,
MANSC1, ZMYND8, DCC, NGRN, ZSCAN26, GATA3, GSC2, GRIK5, OR51I2, GTPBP1, CDC42SE2, HECTD4, YDJC, ANKRD34A, DAXX, SENP2, CLCN1, C19orf18, NYAP2, FBXW4, WDR26, TCP11X2, PCDHGB2, FITM1, UBTF,
ACYP1, SLC25A35, RAMP2, OTUD6A, IL1RAPL2, SLC39A1, GPR3, COL9A3, TNRC6C, GNPDA2, PUM2, ZW10, PNMA2, CDH9, CLMN, RALGAPB, ARL4A, MAPK4, MYO9B, OXGR1, ZNF292, CDH11, CHAC1, PRSS33, ZNF641,
SFXN3, CASZ1, KDM6A, TXN2, EIF5A, CDC42EP4, IL10RB, ZBTB42, SYT1, UBE2D1, TRIO, DBT, NAGS, INTS14, LMBRD2, TOLLIP, XRRA1, ZNF445, ZFP3, OR51A7, FANCB, FRMPD2, UQCC4, ZMYM4, LOC102288414,
CSNK2A2, FXYD1, LOC101929327, GKN1, DCAF11, C10orf71, SH3RF1, PHC1, GANAB, PPIL6, HIVEP2, GRIK3, CCDC71L, SPG21, SNTA1, BICC1, GJA5, COL27A1, RIC1, ZFP41, LGR6, ADGRL3, PRR14, ITPRIPL2, GEMIN6,
PHC3, EDNRB, ZBTB33, MALL, RNF10, TRIL, CATSPERB, BTG4, SP2, STX5, HES1, BIRC6, TDP1, GDPD2, IFT56, TENT2, ST6GALNAC2, SPATA24, COL25A1, NPFF, RER1, METTL2A, BBS1, PTPRN2, HOXA9,
RNPEP, IGSF8, MTHFD2L, MEAF6, SYBU, ANAPC16, CXCR1, HNRNPC, TAB2, GLDC, CYP7B1, CA12, DEUP1, SEC61B, RASSF10, GNAI2, TMEM41A, TNRC6B, NBEA, HK3, SH2D7, EGFR, KLK7, HINT2, KIF24,
ARMC12, FMNL3, SDCCAG8, NTSR2, UTP15, NCF2, FERRY3, IGSF21, PTAR1, SNCA, HSPA12B, BORCS7, MMP24, XYLT2, TNFSF13, COL19A1, ADAMTS9, MARVELD1, IQCK, PCDHGA8, SLC6A16, TTYH3, MBD4, RETREG2, EPHA2,
DRC1, CUEDC1, NKTR, PCSK4, MTA1, SETX, SAR1A, LHFPL1, GRIA1, ASB11, AJAP1, NTM, ARHGAP33, SSTR1, CCDC27, EFNB1, TOR3A, LRRC8D, CRTC3, ADAM30, BPTF, EMX2, SUPT5H, ZC3H7B, CCDC15,
CFLAR, PCDHA1, TAS2R14, SGSM2, HIC1, NLGN3, CDIPT, RALGPS1, CRX, IGSF6, GPR12, ZNF579, DAPK1, ARGLU1, COL8A1, TNC, CHST11, LRRC38, FZD2, SAP18, FHIP1B, CSF2RA, MCAT, HSPA2, SBF2,
ZFR2, APH1B, AGAP2, CELF4, SLC35F1, SAMD12, TRIQK, TXLNB, GRIK1, LGALSL, WNK2, DDX19A, TGFB1, NFATC2IP, CPSF1, PWWP2A, CXADR, SPEN, RTL6, COMMD3-BMI1, GK, CADPS2, PRKX, LOXL2, TRUB1,
FAM217A, PM20D1, FUCA1, IL21R, SMURF2, TEX12, USP2, ESR2, MGAT5B, CCDC90B, ZBTB17, PHYH, AASS, GBP5, BSX, BPIFA3, ZMIZ2, MTRF1L, MMP16, HYAL4, CXorf66, SDC2, GPA33, SRSF3, ZNF286A,
ERO1B

Gene list: superficial stratum of r5Lim
